# poly(U) RNA binding

Organism: Gallus gallus
Source: Gene Ontology annotations
Aspect: molecular function
Evidence codes: IEA electronic annotation

Binding to a sequence of uracil residues in an RNA molecule.

Genes annotated directly: enables, IEA (12):
PNPT1, RBM11, MSI1, PATL1, SSB, RBMS3, KHDRBS1, DIS3L2, ATXN1, FMR1, PABPC4, MCRS1

Identifier: GO:0008266
Synonyms: poly(U) binding
Parent terms: is a poly-pyrimidine tract binding
